microRNA set: ERN1
Species: Homo sapiens
Database: miEAA, miRTarBase mature

microRNAs (47):
- hsa-let-7a-2-3p
- hsa-let-7a-5p
- hsa-let-7g-3p
- hsa-miR-103a-3p
- hsa-miR-107
- hsa-miR-1184
- hsa-miR-1291
- hsa-miR-1827
- hsa-miR-186-5p
- hsa-miR-192-3p
- hsa-miR-199a-5p
- hsa-miR-219b-3p
- hsa-miR-302f
- hsa-miR-3173-3p
- hsa-miR-3612
- hsa-miR-3929
- hsa-miR-4310
- hsa-miR-4478
- hsa-miR-451b
- hsa-miR-4539
- hsa-miR-4649-3p
- hsa-miR-4667-3p
- hsa-miR-4680-5p
- hsa-miR-4687-3p
- hsa-miR-4695-5p
- hsa-miR-4700-3p
- hsa-miR-4722-5p
- hsa-miR-4768-3p
- hsa-miR-485-5p
- hsa-miR-490-3p
- hsa-miR-5193
- hsa-miR-5582-5p
- hsa-miR-649
- hsa-miR-650
- hsa-miR-665
- hsa-miR-6746-5p
- hsa-miR-6749-3p
- hsa-miR-6771-5p
- hsa-miR-6808-5p
- hsa-miR-6884-5p
- hsa-miR-6887-3p
- hsa-miR-6891-5p
- hsa-miR-6893-5p
- hsa-miR-7157-5p
- hsa-miR-7158-3p
- hsa-miR-7160-5p
- hsa-miR-940
